Organism: Homo sapiens
Source: miEAA, miRPathDB GO Biological process mature

microRNAs (5):
- hsa-miR-135a-5p
- hsa-miR-138-5p
- hsa-miR-144-5p
- hsa-miR-145-5p
- hsa-miR-133a-5p

microRNA set: positive regulation of tissue remodeling
